microRNA set: negative regulation of female gonad development (GO:2000195)
Species: Homo sapiens
Database: miEAA, GO Annotations indirect mature

microRNAs (70):
- hsa-miR-1236-3p
- hsa-miR-1266-3p
- hsa-miR-1285-3p
- hsa-miR-1292-3p
- hsa-miR-155-3p
- hsa-miR-15a-5p
- hsa-miR-16-5p
- hsa-miR-181a-2-3p
- hsa-miR-1827
- hsa-miR-192-5p
- hsa-miR-193a-5p
- hsa-miR-196a-3p
- hsa-miR-212-3p
- hsa-miR-215-5p
- hsa-miR-2276-5p
- hsa-miR-302b-5p
- hsa-miR-302d-5p
- hsa-miR-3156-3p
- hsa-miR-3187-5p
- hsa-miR-340-3p
- hsa-miR-3613-3p
- hsa-miR-3685
- hsa-miR-371a-5p
- hsa-miR-371b-5p
- hsa-miR-372-5p
- hsa-miR-373-5p
- hsa-miR-3929
- hsa-miR-4252
- hsa-miR-4301
- hsa-miR-4445-3p
- hsa-miR-4478
- hsa-miR-4637
- hsa-miR-4649-3p
- hsa-miR-4722-5p
- hsa-miR-4755-3p
- hsa-miR-4793-3p
- hsa-miR-485-5p
- hsa-miR-498-5p
- hsa-miR-5003-5p
- hsa-miR-5006-5p
- hsa-miR-500b-3p
- hsa-miR-508-5p
- hsa-miR-5189-5p
- hsa-miR-532-3p
- hsa-miR-548al
- hsa-miR-612
- hsa-miR-616-5p
- hsa-miR-642a-5p
- hsa-miR-6512-3p
- hsa-miR-661
- hsa-miR-665
- hsa-miR-6720-5p
- hsa-miR-6777-3p
- hsa-miR-6808-5p
- hsa-miR-6827-3p
- hsa-miR-6849-3p
- hsa-miR-6860
- hsa-miR-6884-5p
- hsa-miR-6892-3p
- hsa-miR-6893-5p
- hsa-miR-7152-5p
- hsa-miR-7159-3p
- hsa-miR-7160-5p
- hsa-miR-766-3p
- hsa-miR-7703
- hsa-miR-8485
- hsa-miR-877-3p
- hsa-miR-891b
- hsa-miR-939-3p
- hsa-miR-940
